Organism: Homo sapiens
Source: Harmonizome dataset GeneRIF Biological Term Annotations
Set type: biological term
Association: gene-biological term associations from literature-supported statements describing functions of genes
Measurement: association by literature curation

Genes (11):
ARRB2, BAMBI, BCAR1, CTNNB1, ENG, HMOX1, MAPK14, RPS6KA5, SMAD2, SMAD3, TGFB1

Gene set: factorbetamediated
